Organism: Bos taurus
Source: Gene Ontology annotations
Aspect: biological process
Evidence codes: IBA biological aspect of ancestor

Genes annotated directly (1):
- KASH5 (KASH domain containing 5): involved in, IBA

Further genes annotated to more specific terms (2):
- TERB1 (telomere repeat binding bouquet formation protein 1)
- TERB2 (telomere repeat binding bouquet formation protein 2)

GO term: chromosome localization to nuclear envelope involved in homologous chromosome segregation
The directed movement of a chromosome to the nuclear envelope that contributes to homologous chromosome segregation and precedes synapsis.
Identifier: GO:0090220
Synonyms: chromosome localisation to nuclear envelope involved in homologous chromosome segregation
Parent terms: is a chromosome localization; part of homologous chromosome segregation
Child terms with annotated genes: meiotic telomere clustering (2)
